Organism: Homo sapiens
Source: Enrichr library Rare Diseases AutoRIF ARCHS4 Predictions
Set type: genes associated with a disease
Resource: https://amp.pharm.mssm.edu/geneshot/

Genes (200):
BCL2L2, NOP9, ZNF592, DDX17, TJP1, USP34, NR2C2, TRIO, TRAPPC10, ARHGEF12, RAD23B, TEF, SORT1, PKD1P1, TOM1L2, OSBP, ZHX3, DYNLL2, C4B, NDST1, GTF3C1, CDC42BPB, PLCG1, TNS1, ZSWIM8,
RANBP2, QKI, PAFAH1B1, FAM168B, MTSS2, BAG6, MYCBP2, RNF169, MARF1, TAOK1, MED13, DDI2, ALDH4A1, NPLOC4, PCNX1, KIF1C, SBF1, EP400, TMEM63B, KDM5C, LARP1, ECPAS, SMG1, VPS13D, H6PD,
UBR5, LMTK2, FMNL2, SECISBP2L, AFF4, GPR107, SRCAP, TRRAP, BIRC6, WDR26, SRRM2, POM121, NUFIP2, TNPO2, GNB1, ZNF609, MCM3AP, SPTAN1, GBF1, PANK3, DST, ATXN2L, SIK2, HECTD4, CLTC,
SKI, BPNT2, EP300, C2orf72, RALGAPB, BLTP1, ZCCHC14, RERE, HERC1, SLC39A14, USP24, TAOK2, ATXN7L3, HUWE1, PDPK1, UTRN, DAB2IP, SAMD4A, MAT1A, ABL1, CABIN1, SUPT6H, MTCL2, STRN, ITPR2,
AP2B1, HIRA, CTNND1, GLUD1, ZC3H7B, RAB5B, C4A, UBR4, PICALM, PAH, LRP1, PRRC2A, PPP3R1, KIF13A, ADD1, ANKRD17, HIPK2, MYO18A, PTPRS, DYNC1H1, ARHGEF11, HDLBP, MPRIP, CNOT1, DVL3,
SMG5, CIC, YWHAG, TRIP12, ZFYVE9, FAM168A, ARHGAP35, KDM3B, IGF2R, ARHGAP21, ILRUN, WNK1, HECTD1, PKP4, APP, AKAP11, PKD1, SEC16A, MEGF8, ARFGEF2, DIP2B, DCAF8, NF1, RPTOR, ADIPOR2,
DAG1, PRPF8, ASXL1, SLC23A2, PRRC2B, CTIF, MED13L, EPB41L2, SREBF2, MFN2, UBQLN1, PDE4DIP, KLF9, WDFY3, NUMA1, NOMO1, DENND5A, GCN1, UGGT1, UBR3, RP11-958N24.1, MINK1, ANO6, COBL, ANKRD52,
MAP4, MACF1, ACIN1, BLTP2, ATP2A2, KIF1B, NFAT5, HERC2, IPO7, ATRN, NACC2, SPTBN1, RABGAP1, MICAL3, NCKAP1, HTT, ZFP91, C6orf89, PBX2, PI4KA, ATN1, GTF2I, SPAG9, TCF20, NFE2L1

Gene set: Coffin-Lowry syndrome
